# spore membrane bending pathway

Organism: Schizosaccharomyces pombe
Source: Gene Ontology annotations
Aspect: biological process
Evidence codes: IMP mutant phenotype

The process in which a bending force is generated in the prospore membrane to form the characteristic curved shape of the prospore.

Genes annotated directly (5):
- spn2 (septin spn2): involved in, IMP PMID:20123972
- spn5 (meiotic septin Spn5): involved in, IMP PMID:20123972
- spn6 (septin Spn6): involved in, IMP PMID:20123972
- spn7 (meiotic septin Spn7): involved in, IMP PMID:20123972
- spo7 (ArfGEF Spo7): involved in, IMP PMID:21775631

Identifier: GO:0070583
Synonyms: ascospore-type prospore membrane bending; forespore membrane bending; FSM bending
Parent terms: is a membrane organization; is a meiotic cell cycle process; part of ascospore-type prospore membrane formation
